Phenotype: abnormal interstitial cell of Cajal morphology
Species: Rattus norvegicus
Database: Rat Genome Database, Mammalian Phenotype annotations
Description: any structural anomaly in the type of cell found in the gastrointestinal tract and serving as a pacemaker that triggers gut contraction; ICCs mediate inputs from the enteric nervous system to smooth muscle cells and are thought to be the cells from which gastrointestinal stromal tumours (GISTs) arise; abnormalities in the ICC network can cause chronic intestinal pseudo-obstruction
Identifier: MP:0009536
Synonyms: abnormal ICC morphology
Parent terms: is a abnormal cell morphology; is a abnormal digestive system morphology

Genes whose perturbation gives this phenotype (1):
- Kit (KIT proto-oncogene receptor tyrosine kinase): PMID:17322067
